microRNA set: Tpgs2
Species: Mus musculus
Database: miEAA, miRTarBase mature

microRNAs (3):
mmu-miR-10a-5p mmu-miR-10b-5p mmu-miR-3074-2-3p
